Gene list: TG(20:1(11Z)/20:3n6/22:5(4Z,7Z,10Z,13Z,16Z))
Species: Homo sapiens
Database: Harmonizome dataset HMDB Metabolites of Enzymes
Link: http://www.hmdb.ca/metabolites/HMDB50653
Set type: metabolite
Association: protein-metabolite associations by manual literature curation
Measurement: association by literature curation

Genes (34):
- APOA1 (apolipoprotein A1)
- APOA4 (apolipoprotein A4)
- APOA5 (apolipoprotein A5)
- APOB (apolipoprotein B)
- APOC3 (apolipoprotein C3)
- APOE (apolipoprotein E)
- CD36 (CD36 molecule (CD36 blood group))
- CEL (carboxyl ester lipase)
- CES1 (carboxylesterase 1)
- CETP (cholesteryl ester transfer protein)
- CPT1A (carnitine palmitoyltransferase 1A)
- CPT1B (carnitine palmitoyltransferase 1B)
- CPT2 (carnitine palmitoyltransferase 2)
- DGAT1 (diacylglycerol O-acyltransferase 1)
- DGAT2 (diacylglycerol O-acyltransferase 2)
- LIPA (lipase A, lysosomal acid type)
- LIPC (lipase C, hepatic type)
- LIPE (lipase E, hormone sensitive type)
- LIPF (lipase F, gastric type)
- LIPG (lipase G, endothelial type)
- LPL (lipoprotein lipase)
- MGLL (monoglyceride lipase)
- MOGAT1 (monoacylglycerol O-acyltransferase 1)
- MOGAT2 (monoacylglycerol O-acyltransferase 2)
- MOGAT3 (monoacylglycerol O-acyltransferase 3)
- MTTP (microsomal triglyceride transfer protein)
- P4HB (prolyl 4-hydroxylase subunit beta)
- PLB1 (phospholipase B1)
- PNLIP (pancreatic lipase)
- PNLIPRP1 (pancreatic lipase related protein 1)
- PNLIPRP2 (pancreatic lipase related protein 2 (gene/pseudogene))
- PNPLA3 (patatin like domain 3, 1-acylglycerol-3-phosphate O-acyltransferase)
- PNPLA4 (patatin like domain 4, phospholipase and triacylglycerol lipase)
- SLC27A1 (solute carrier family 27 member 1)
